Phenotype: failure of heart looping
Species: Mus musculus
Database: Mouse Genome Informatics, Mammalian Phenotype annotations of single-gene genotypes
Description: failure of the primitive heart tube to loop asymmetrically during early development
Identifier: MP:0004251
Synonyms: failure of cardiac looping
Parent terms: is a abnormal heart looping

Genes whose perturbation gives this phenotype (44):
- Aldh1a2 (aldehyde dehydrogenase family 1, subfamily A2): Aldh1a2<tm1Ipc>/Aldh1a2<tm1Ipc> PMID:10192400; Aldh1a2<tm1Gdu>/Aldh1a2<tm1Gdu> PMID:11959834; Aldh1a2<grim>/Aldh1a2<grim> PMID:22319578
- Bcor (BCL6 interacting corepressor): Bcor<Gt(DB0053)Wtsi>/Y
- Ccm2 (cerebral cavernous malformation 2): Ccm2<tm1Sbn>/Ccm2<tm1Sbn> PMID:21596842
- Ddx11 (DEAD/H box helicase 11): Ddx11<cetus>/Ddx11<cetus> PMID:22678773
- Disp1 (dispatched RND transporter family member 1): Disp1<icb>/Disp1<icb> PMID:12372258; Disp1<tm1Ptch>/Disp1<tm1Ptch> PMID:12421714
- Eng (endoglin): Eng<tm1Dyl>/Eng<tm1Dyl> PMID:10348742
- Ephb4 (Eph receptor B4): Ephb4<tm1And>/Ephb4<tm1And> PMID:10518221
- Fgfr1 (fibroblast growth factor receptor 1): Fgfr1<tm5.2Sor>/Fgfr1<tm5.2Sor> PMID:16421190
- Foxh1 (forkhead box H1): Foxh1<tm1Jlw>/Foxh1<tm1Jlw> PMID:11358869
- Furin (furin, paired basic amino acid cleaving enzyme): Furin<tm1Ajmr>/Furin<tm1Ajmr> PMID:9811571
- Gng5 (G protein subunit gamma 5): Gng5<tm1.1Rbs>/Gng5<tm1.1Rbs> PMID:24599258
- gpg1: gpg1/gpg1 PMID:19235720
- gpg2: gpg2/gpg2 PMID:19235720
- gpg5: gpg5/gpg5 PMID:19235720
- Gtf2i (general transcription factor II I): Gtf2i<Gt(XE029)Byg>/Gtf2i<Gt(XE029)Byg> PMID:19109438
- Gtf2ird1 (general transcription factor II I repeat domain-containing 1): Gtf2ird1<Gt(XE465)Byg>/Gtf2ird1<Gt(XE465)Byg> PMID:19109438
- Hand1 (heart and neural crest derivatives expressed 1): Hand1<tm1Jcc>/Hand1<tm1Jcc> PMID:23911935
- Hira (histone cell cycle regulator): Hira<tm1Pjs>/Hira<tm1Pjs> PMID:11884616
- Ift46 (intraflagellar transport 46): Ift46<tm1Cnu>/Ift46<tm1Cnu> PMID:25722189
- Isl1 (ISL1 transcription factor, LIM/homeodomain): Isl1<tm1Tmj>/Isl1<tm1Tmj> PMID:14667410
- Kdm6a (lysine (K)-specific demethylase 6A): Kdm6a<Gt(RRA094)Byg>/Kdm6a<Gt(RRA094)Byg> PMID:23028370; Kdm6a<tm1b(EUCOMM)Wtsi>/Kdm6a<tm1b(EUCOMM)Wtsi> PMID:23028370
- Mapk7 (mitogen-activated protein kinase 7): Mapk7<tm1Kda>/Mapk7<tm1Kda> PMID:12093914
- Med12 (mediator complex subunit 12): Med12<tm1Hsch>/Y PMID:20630950
- Mef2c (myocyte enhancer factor 2C): Mef2c<tm1Eno>/Mef2c<tm1Eno> PMID:9162005
- Mib1 (MIB E3 ubiquitin protein ligase 1): Mib1<tm1Kong>/Mib1<tm1Kong> PMID:16000382
- Ncstn (nicastrin): Ncstn<tm1Pcw>/Ncstn<tm1Pcw> PMID:12716934
- Nkx2-5 (NK2 homeobox 5): Nkx2-5<tm1Wehi>/Nkx2-5<tm1Wehi> PMID:7628699; Nkx2-5<tm2.1Mwc>/Nkx2-5<tm2.1Mwc> PMID:28352650; Nkx2-5<tm3.1Mwc>/Nkx2-5<tm3.1Mwc> PMID:28352650
- Paxip1 (PAX interacting (with transcription-activation domain) protein 1): Paxip1<L5Jcs36>/Paxip1<L5Jcs36> PMID:18710940
- Pofut1 (protein O-fucosyltransferase 1): Pofut1<tm1Pst>/Pofut1<tm1Pst> PMID:12697902
- Rad9a (RAD9 checkpoint clamp component A): Rad9a<tm1.1(KOMP)Wtsi>/Rad9a<tm1.1(KOMP)Wtsi> PMID:27671873
- Rbl2 (RB transcriptional corepressor like 2): Rbl2<tm1Mru>/Rbl2<tm1Mru> PMID:9806916
- Rdh10 (retinol dehydrogenase 10 (all-trans)): Rdh10<tm1a(KOMP)Wtsi>/Rdh10<tm1a(KOMP)Wtsi> PMID:22319578; Rdh10<tm1d(KOMP)Wtsi>/Rdh10<tm1d(KOMP)Wtsi> PMID:22319578
- Rere (arginine glutamic acid dipeptide (RE) repeats): Rere<om>/Rere<om> PMID:14645126; Rere<om>/Rere<Gt(PTO26)1Byg> PMID:14645126
- Smad5 (SMAD family member 5): Smad5<tm1Zuk>/Smad5<tm1Zuk> PMID:10677256
- Smg1 (SMG1 nonsense mediated mRNA decay associated PI3K related kinase): Smg1<Gt(RRT449)Byg>/Smg1<Gt(RRT449)Byg> PMID:20566848
- T (brachyury, T-box transcription factor T): T<Tg(MT2A-Myc)137Misu>/T<Tg(MT2A-Myc)137Misu> PMID:10723731
- Tbx20 (T-box 20): Tbx20<tm1.1Rph>/Tbx20<tm1.1Rph> PMID:15843414; Tbx20<tm1.1Sev>/Tbx20<tm1.1Sev> PMID:15843407; Tbx20<tm1Akis>/Tbx20<tm1Akis> PMID:15901664
- Tbx3 (T-box 3): Tbx3<tm1Jcib>/Tbx3<tm1Jcib> PMID:17460765
- Tbx5 (T-box 5): Tbx5<tm1.1Jse>/Tbx5<tm1.1Jse> PMID:11572777
- Tgfb2 (transforming growth factor, beta 2): Tgfb2<tm1Doe>/Tgfb2<tm1Doe> PMID:11390347
- Tmed2 (transmembrane p24 trafficking protein 2): Tmed2<99J>/Tmed2<99J> PMID:20178780
- Tnnt2 (troponin T2, cardiac): Tnnt2<tm1Mmto>/Tnnt2<tm1Mmto> PMID:18671960
- Usp9x (ubiquitin specific peptidase 9, X chromosome): Usp9x<Gt(XK141)Byg>/Y
- Wasf2 (WASP family, member 2): Wasf2<tm1Tta>/Wasf2<tm1Tta> PMID:12879075
